# Mayocyte

Organism: Homo sapiens
Source: Enrichr library Enrichr Users Contributed Lists 2020
Set type: gene lists contributed by users
Resource: https://maayanlab.cloud/Enrichr

Genes (57):
- A4GALT (alpha 1,4-galactosyltransferase (P1PK blood group))
- ADAMTS14 (ADAM metallopeptidase with thrombospondin type 1 motif 14)
- ANGPT2 (angiopoietin 2)
- ANKRD6 (ankyrin repeat domain 6)
- BCL2L1 (BCL2 like 1)
- BRIP1 (BRCA1 interacting DNA helicase 1)
- CDC42EP2 (CDC42 effector protein 2)
- DEPTOR (DEP domain containing MTOR interacting protein)
- DNAH8 (dynein axonemal heavy chain 8)
- DUSP16 (dual specificity phosphatase 16)
- FAM117B (family with sequence similarity 117 member B)
- FHL1 (four and a half LIM domains 1)
- FKBP5 (FKBP prolyl isomerase 5)
- FMNL2 (formin like 2)
- GBP4 (guanylate binding protein 4)
- GBP7 (guanylate binding protein 7)
- HECW2 (HECT, C2 and WW domain containing E3 ubiquitin protein ligase 2)
- HERC6 (HECT and RLD domain containing E3 ubiquitin protein ligase family member 6)
- HTR2A (5-hydroxytryptamine receptor 2A)
- IFI44 (interferon induced protein 44)
- IFIT1 (interferon induced protein with tetratricopeptide repeats 1)
- IFIT1B (interferon induced protein with tetratricopeptide repeats 1B)
- IL6ST (interleukin 6 cytokine family signal transducer)
- KIF13A (kinesin family member 13A)
- LOXL4 (lysyl oxidase like 4)
- LTBP1 (latent transforming growth factor beta binding protein 1)
- LYVE1 (lymphatic vessel endothelial hyaluronan receptor 1)
- MINK1 (misshapen like kinase 1)
- NF1 (neurofibromin 1)
- NLRC5 (NLR family CARD domain containing 5)
- NRROS (negative regulator of reactive oxygen species)
- NUP210 (nucleoporin 210)
- OAS2 (2'-5'-oligoadenylate synthetase 2)
- P2RY2 (purinergic receptor P2Y2)
- PARP10 (poly(ADP-ribose) polymerase family member 10)
- PARP11 (poly(ADP-ribose) polymerase family member 11)
- PDE2A (phosphodiesterase 2A)
- PER2 (period circadian regulator 2)
- PLXNC1 (plexin C1)
- POLA2 (DNA polymerase alpha 2, accessory subunit)
- PPT1 (palmitoyl-protein thioesterase 1)
- PTGES (prostaglandin E synthase)
- RGS4 (regulator of G protein signaling 4)
- RIN2 (Ras and Rab interactor 2)
- RNF213 (ring finger protein 213)
- RTP4 (receptor transporter protein 4)
- SLC35E4 (solute carrier family 35 member E4)
- SLC43A3 (solute carrier family 43 member 3)
- SLFN5 (schlafen family member 5)
- SPSB1 (splA/ryanodine receptor domain and SOCS box containing 1)
- STAT1 (signal transducer and activator of transcription 1)
- STAT2 (signal transducer and activator of transcription 2)
- TCN2 (transcobalamin 2)
- THBS1 (thrombospondin 1)
- TTC28 (tetratricopeptide repeat domain 28)
- UNC45B (unc-45 myosin chaperone B)
- ZNFX1 (zinc finger NFX1-type containing 1)
